Organism: Homo sapiens
Source: miEAA, NPInter mature

microRNAs (1):
- hsa-miR-485-3p

microRNA set: DSCR8
